Streptomyces avermitilis MA-4680 = NBRC 14893: curated Gene Ontology annotations
Source: UniProt-GOA
Evidence codes: EXP inferred from experiment; IDA direct assay; ISS sequence or structural similarity

antibiotic biosynthetic process (biological process, GO:0017000)
- ptlD (Pentalenolactone F synthase): involved in, IDA PMID:21250661
- ptlA (Pentalenene synthase): involved in, IDA PMID:16681390
- ptlH (1-deoxypentalenic acid 11-beta-hydroxylase): involved in, IDA PMID:16704250
- ptlI (Pentalenene oxygenase): involved in, IDA PMID:17017767
- ptlE (Neopentalenolactone D synthase): involved in, IDA PMID:21250661
- ptlF (1-deoxy-11-beta-hydroxypentalenate dehydrogenase): involved in, IDA PMID:17178094
- cyp28 (Pentalenic acid synthase): involved in, IDA PMID:21081950

ectoine catabolic process (biological process, GO:0042400)
- ectD (Ectoine dioxygenase): involved in, ISS

fatty acid metabolic process (biological process, GO:0006631)
- ccrA2 (Crotonyl-CoA reductase): involved in, IDA PMID:8521864

glycerol metabolic process (biological process, GO:0006071)
- glpK2 (Glycerol kinase 2): involved in, ISS
- glpK3 (Glycerol kinase 3): involved in, ISS
- glpK1 (Glycerol kinase 1): involved in, ISS

lactone biosynthetic process (biological process, GO:1901336)
- ptlD: involved in, IDA PMID:21250661
- ptlA: involved in, IDA PMID:16681390
- ptlH: involved in, IDA PMID:16704250
- ptlE: involved in, IDA PMID:21250661
- ptlF: involved in, IDA PMID:17178094
- cyp28: involved in, IDA PMID:21081950

polysaccharide catabolic process (biological process, GO:0000272)
- csxA (Exo-beta-D-glucosaminidase): involved in, IDA PMID:16316314

cytoplasm (cellular component, GO:0005737)
- dasR (HTH-type transcriptional repressor DasR): located in, ISS

extracellular region (cellular component, GO:0005576)
- csxA: located in, ISS

2-oxoglutarate-dependent dioxygenase activity (molecular function, GO:0016706)
- ptlD: enables, IDA PMID:21250661
- ptlH: enables, IDA PMID:16704250
- ectD: enables, ISS

L-aspartate:2-oxoglutarate transaminase activity (molecular function, GO:0004069)
- aspC1 (Aspartate aminotransferase): enables, EXP PMID:24302739

L-cysteine desulfhydrase activity (molecular function, GO:0080146)
- mgl (L-methionine gamma-lyase): enables, EXP PMID:25817696

L-malate dehydrogenase (NAD+) activity (molecular function, GO:0030060)
- mdh (Malate dehydrogenase): enables, EXP PMID:20845078

NAD binding (molecular function, GO:0051287)
- gap1 (Glyceraldehyde-3-phosphate dehydrogenase 1): enables, IDA PMID:16681390
- gap2 (Glyceraldehyde-3-phosphate dehydrogenase 2): enables, IDA PMID:16681390

NADP binding (molecular function, GO:0050661)
- ccrA2: enables, IDA PMID:8521864

alpha-L-arabinofuranosidase activity (molecular function, GO:0046556)
- Araf43A (Extracellular exo-alpha-(1->5)-L-arabinofuranosidase): enables, EXP PMID:18665359

alpha-L-rhamnosidase activity (molecular function, GO:0030596)
- SAV_828 (Alpha-L-rhamnosidase): enables, EXP PMID:23291751

crotonyl-CoA reductase activity (molecular function, GO:0043880)
- ccrA2: enables, IDA PMID:8521864

exo-1,4-beta-D-glucosaminidase activity (molecular function, GO:0052761)
- csxA: enables, EXP PMID:16316314

ferrous iron binding (molecular function, GO:0008198)
- ptlD: enables, IDA PMID:21250661

glyceraldehyde-3-phosphate dehydrogenase (NAD+) (phosphorylating) activity (molecular function, GO:0004365)
- gap1: enables, IDA PMID:16681390
- gap2: enables, IDA PMID:16681390

glycerol kinase activity (molecular function, GO:0004370)
- glpK2: enables, ISS
- glpK3: enables, ISS
- glpK1: enables, ISS

glycerophosphodiester phosphodiesterase activity (molecular function, GO:0008889)
- gpdQ (Probable glycerophosphodiester phosphodiesterase GpdQ): enables, ISS

glycine-tRNA ligase activity (molecular function, GO:0004820)
- glyQS (Glycine--tRNA ligase): enables, ISS

homocysteine desulfhydrase activity (molecular function, GO:0047982)
- mgl: enables, EXP PMID:25817696

hydrolase activity, hydrolyzing O-glycosyl compounds (molecular function, GO:0004553)
- csxA: enables, IDA PMID:16316314

iron ion binding (molecular function, GO:0005506)
- ptlH: enables, IDA PMID:16704250
- ectD: enables, ISS

methionine gamma-lyase activity (molecular function, GO:0018826)
- mgl: enables, EXP PMID:25817696

oxidoreductase activity, acting on paired donors, with incorporation or reduction of molecular oxygen, NAD(P)H as one donor, and incorporation of one atom of oxygen (molecular function, GO:0016709)
- ptlE: enables, IDA PMID:21250661

oxidoreductase activity, acting on paired donors, with incorporation or reduction of molecular oxygen, reduced iron-sulfur protein as one donor, and incorporation of one atom of oxygen (molecular function, GO:0016713)
- cyp28: enables, IDA PMID:21081950

oxidoreductase activity, acting on the CH-OH group of donors, NAD or NADP as acceptor (molecular function, GO:0016616)
- ptlF: enables, IDA PMID:17178094

pentalenene synthase activity (molecular function, GO:0050467)
- ptlA: enables, IDA PMID:16681390
- ptlI: enables, IDA PMID:17017767

protein dimerization activity (molecular function, GO:0046983)
- glyQS: enables, ISS
